# insulin receptor signaling pathway (GO:0008286)

Organism: Caenorhabditis elegans
Source: WormEnrichr library GO Biological Process 2018
Set type: genes annotated to a Gene Ontology biological process

Genes (11):
- aap-1 (SH2 domain-containing protein)
- akt-1 (Serine/threonine-protein kinase akt-1)
- akt-2 (Serine/threonine-protein kinase akt-2)
- daf-16 (Forkhead box protein O)
- daf-2 (Insulin-like receptor subunit beta;Protein kinase domain-containing protein;receptor protein-tyrosine kinase)
- dao-5 (Nucleolar protein dao-5)
- egl-4 (cGMP-dependent protein kinase;cGMP-dependent protein kinase egl-4)
- hlh-13 (Helix-loop-helix protein 13)
- ins-6 (putative insulin-like peptide beta-type 5)
- ist-1 (IRS-type PTB domain-containing protein)
- unc-64 (Syntaxin-1A homolog)
